# mitochondrial [4Fe-4S] assembly complex

Organism: Danio rerio
Source: Gene Ontology annotations
Aspect: cellular component
Evidence codes: IEA electronic annotation

A protein complex capable of condensing two 2Fe-2S clusters into one 4Fe-4S center in mitochondria. In S. cerevisiae, it consists of Isa1 and Isa2. In humans it consists of ISCA1 and ISCA2. Additional proteins may be present.

Genes annotated directly (1):
- isca2 (iron-sulfur cluster assembly 2): part of, IEA

Identifier: GO:0120510
Synonyms: ISA complex
Parent terms: is a mitochondrial protein-containing complex; is a iron-sulfur cluster assembly complex
